Organism: Rattus norvegicus
Source: Rat Genome Database disease ontology annotations
Evidence codes: IEP expression pattern; IMP mutant phenotype; ISO sequence orthology

Genes annotated directly (10):
- Ccr2 (C-C motif chemokine receptor 2): ISO PMID:22848538
- Ccr3 (C-C motif chemokine receptor 3): ISO PMID:21945903
- Cd80 (Cd80 molecule): ISO PMID:22068168
- Il10 (interleukin 10): ISO from CTD PMID:27580383
- Il17a (interleukin 17A): IEP PMID:18536735
- Itgam (integrin subunit alpha M): ISO from CTD PMID:10647630
- P2rx7 (purinergic receptor P2X 7): ISO from CTD PMID:36157120
- Serpina1 (serpin family A member 1): treatment, ISO PMID:23835442
- Tlr2 (toll-like receptor 2): IMP PMID:18266231
- Tlr4 (toll-like receptor 4): IMP PMID:18266231; ISO PMID:17255219

Disease: ileitis
An inflammatory bowel disease characterized by inflammation located in ileum, has symptom diarrhea, has symptom abdominal pain, often in the right lower quadrant, has symptom weight loss.
Identifier: DOID:0060189
Synonyms: Crohn's ileitis
Parent terms: is a Crohn's disease; is a Ileal Diseases; is a Enteritis
